Focal Emphysema
Homo sapiens, Harmonizome dataset DisGeNET Gene-Disease Associations

Link: https://www.disgenet.org/browser/0/1/0/C2350878
Set type: disease
Association: gene-disease associations curated from genetic association studies
Measurement: genetic association by data aggregation from genome-wide association and other genetic association studies

Genes (12):
AGER, CYP2A6, ELN, EPHX1, HMOX1, ITGB6, MMP12, MMP2, MMP9, SERPINA1, TGFB1, TNF
